# hyperargininemia

Organism: Mus musculus
Source: Rat Genome Database disease ontology annotations
Evidence codes: IAGP association of genotype and phenotype; ISO sequence orthology

An urea cycle disorder that involves arginase deficiency resulting in elevated levels of plasma arginine.

Genes annotated directly (3):
- Arg1 (arginase, liver): IAGP from MouseDO; ISO from CTD; ISO from OMIM; 1 more | susceptibility, ISO PMID:7649538
- Bmal1 (basic helix-loop-helix ARNT like 1): ISO from CTD PMID:27056296
- Slc7a2 (solute carrier family 7 (cationic amino acid transporter, y+ system), member 2): ISO from ClinVar PMID:25741868

Identifier: DOID:9278
Synonyms: ARG1 deficiencies; ARG1 deficiency; arginase deficiencies; Arginase Deficiency; arginase deficiency disease; arginase deficiency diseases
Parent terms: is a urea cycle disorder
